# PMC7518588-pone.0237802.s001.docx-0-ABL1 Exons 4-9 ABL1

Organism: Homo sapiens
Source: Enrichr library Rummagene kinases
Set type: gene sets mined from supplementary tables of open-access papers
Resource: https://rummagene.com/

Genes (34):
ARFRP1, BARD1, AKT2, CARD11, ATRX, BCORL1, BRD4, AR, BTG2, AXIN1, AURKB, ARID1A, AURKA, APC, BRCA2, ATM, AXL, EMSY, ATR, BCL2L2, BRCA1, BTG1, BRIP1, CALR, BCOR,
AKT3, BCL2, ASXL1, ACVR1B, BCL6, BCL2L1, BAP1, ALOX12B, AMER1

Study: PMC7518588
